NITROGLYCERIN
Homo sapiens, Probes & Drugs

Targets (7):
- GUCY1B1 (guanylate cyclase 1 soluble subunit beta 1): activator; drug target
- ALDH2 (aldehyde dehydrogenase 2 family member): substrate; covalent
- NPR1 (natriuretic peptide receptor 1): agonist
- GUCY1B2 (guanylate cyclase 1 soluble subunit beta 2 (pseudogene)): activator; drug target
- GUCY1A2 (guanylate cyclase 1 soluble subunit alpha 2): activator; drug target
- EGFR (epidermal growth factor receptor): activator
- GUCY1A1 (guanylate cyclase 1 soluble subunit alpha 1): activator; drug target
